GO term: late endosome membrane
Species: Candida parapsilosis CDC317
Database: Gene Ontology annotations
Description: The lipid bilayer surrounding a late endosome.
Identifier: GO:0031902
Parent terms: is a endosome membrane; part of late endosome
Aspect: cellular component
Evidence codes: IEA electronic annotation

Genes annotated directly (1):
- CPAR2_212950 (uncharacterized protein): located in, IEA
